Organism: Caenorhabditis elegans
Source: WormEnrichr library Coexpression Predicted GO Molecular Function 2018
Set type: genes predicted for the term from their co-expression with genes already linked to it

Genes (38):
- pie-1 (Pharynx and intestine in excess protein 1)
- spn-4 (RRM domain-containing protein)
- mex-5 (Zinc finger protein mex-5)
- lag-1 (Suppressor of hairless protein homolog)
- cyb-2.2 (Cyclin N-terminal domain-containing protein)
- spsb-2 (SPRY domain-containing SOCS box protein 1)
- F14B4.1 (EGF-like domain-containing protein)
- pos-1 (RNA-binding protein pos-1)
- scpl-3 (CTD small phosphatase-like protein 3;FCP1 homology domain-containing protein)
- zipt-11 (Zinc transporter ZIP11)
- lgg-2 (Protein lgg;Protein lgg-2)
- sqv-7 (UDP-sugar transporter sqv-7)
- rgs-1 (RGS domain-containing protein;Regulator of G-protein signaling rgs-1)
- inx-7 (Innexin;Innexin-7)
- daf-19 (RFX-like transcription factor daf-19)
- mom-2 (Protein mom-2)
- nfyc-1 (Nuclear transcription factor Y subunit nfyc-1)
- zer-1 (Zyg eleven-related protein 1)
- swt-4 (Sugar transporter SWEET)
- tbp-1 (TATA-box-binding protein)
- atg-13 (Autophagy-related protein 13 homolog)
- dvc-1 (DNA-dependent metalloprotease dvc-1)
- Y57G11C.33 (Ras modification protein ERF4)
- puf-6 (Pumilio domain-containing protein 6)
- atg-18 (Autophagy-related protein 18)
- mex-6 (Zinc finger protein mex-6)
- syd-9 (Zinc finger protein syd-9)
- bath-43
- cpna-3 (VWFA domain-containing protein)
- mbk-2 (Dual specificity tyrosine-phosphorylation-regulated kinase mbk-2)
- elt-6 (Transcription factor elt-6)
- cyy-1 (Cyclin-Y)
- oma-2 (CCCH-type zinc finger protein oma-2)
- plp-1 (Transcriptional activator plp-1)
- cic-1 (Cyclin-C)
- air-1 (Aurora kinase)
- aph-1 (Gamma-secretase subunit aph-1)
- cdc-42 (Cell division control protein 42 homolog)

Gene list: protease binding (GO:0002020)
